# Multiple sclerosis

Organism: Homo sapiens
Source: Enrichr library Jensen DISEASES
Set type: genes associated with a disease
Resource: http://diseases.jensenlab.org/

Genes (219):
AACS, ACP5, ACYP2, ADGRG1, ADGRG6, ADRA1A, AHI1, AK5, ALDH18A1, AMY1C, ARHGEF10, ARL11, ASAP1, ASB3, ATF6B, AXDND1, BACH2, BAG6, BATF, BICD1, BRD2, BRINP1, BTNL2, BUD13, C1GALT1,
C2, C6orf15, CARMIL1, CBLB, CD40, CD58, CD6, CD86, CDH5, CDSN, CFB, CH079, CIMAP1B, CLEC16A, CLECL1, CLRN3, CNKSR1, COL27A1, CPAMD8, CRACD, CTBP2, CTNNA3, CUEDC1, CXCR4, CXCR5,
CYP24A1, D3DNK7, DDAH1, DDR1, DENND3, DHX16, DIPK1A, DKKL1, DLEU1, DNAJB11, DSG1, EDN2, EGFL6, EHMT2, EN1, EOMES, EPS15L1, EXTL2, FAM110D, FHIT, FOXO3, FUT8, GIMAP5, GPC5, GPR149,
GPR65, GRXCR1, HACE1, HLA-A, HLA-B, HLA-DMA, HLA-DMB, HLA-DOB, HLA-DQA1, HLA-DQA2, HLA-DQB1, HLA-DQB2, HLA-DRA, HLA-DRB1, HLA-F, HLA-G, IER3, IGF2R, IL12A, IL12B, IL22RA2, IL2RA, IL7R, JARID2, KANK1,
KCNB2, KCNIP1, KCNMA1, KIF1B, KLHL27, KLHL29, KPNB1, LEKR1, LINC01551, M6PR, MALT1, MAMSTR, MANBA, MAPK1, MBOAT2, MCCD1, MERTK, MET, METTL1, MICA, MICB, MLANA, MOG, MPHOSPH9, MRE11,
MRGPRE, MUC21, MXD3, MXI1, MYB, MYC, MYNN, NCKAP5, NDFIP1, NLRP11, NOTCH4, NUBPL, NWD2, PCDH7, PCSK5, PDE9A, PDZRN4, PLEK, PLXNA2, POPDC3, POU2F3, POU5F1, PPA2, PRRC2A, PRRT1,
PSMB9, PSORS1C1, PTGER4, PTGFR, PTPRK, PVR, RAB38, RAD21L1, RASGEF1A, RASSF2, RASSF9, RELN, RGS1, RGS14, RMI2, RNASEL, RPL5, RPS6KB1, RUFY2, SAE1, SAMD12, SCG5, SEMA3A, SEMA5A, SH3GL2,
SLC15A2, SLC24A3, SLC25A36, SLC30A7, SLC35E1, SOX17, SP140, SPEF2, SPRED2, ST8SIA4, STAT3, SUMF1, SVIL, SYK, TAGAP, TAP2, TAS1R2, TBKBP1, TCF19, TCF7, TLL1, TMEM47, TNFAIP3, TNFRSF1A, TNFSF14,
TNFSF4, TNXB, TOP3B, TRAF3, TRIM2, TRIM26, TRIM31, TSBP1, TSPYL5, UGT1A8, USP31, VAV2, VTI1A, WDR7, YWHAG, ZBTB46, ZFP36L1, ZMIZ1, ZNF433
